microRNA set: AUGUACU
Species: Homo sapiens
Database: miEAA, miRBase Seed family mature

microRNAs (1):
hsa-miR-12129
